Organism: Sus scrofa
Source: Gene Ontology annotations
Aspect: biological process
Evidence codes: IEA electronic annotation

Genes annotated directly (1):
- FLRT2 (fibronectin leucine rich transmembrane protein 2): involved in, IEA

Further genes annotated to more specific terms (1):
GATA5

GO term: cell adhesion involved in heart morphogenesis
The attachment of a cell, either to another cell or to an underlying substrate such as the extracellular matrix, via cell adhesion molecules that contributes to the shaping of the heart.
Identifier: GO:0061343
Parent terms: is a cell adhesion; part of heart morphogenesis
Child terms with annotated genes: endocardial cushion fusion (1)
